Disease: familial Mediterranean fever
Species: Mus musculus
Database: Rat Genome Database disease ontology annotations
Description: An autoinflammatory disease characterized by recurrent episodes of fever and acute inflammation of the membranes lining the abdomen, joints and lungs; that has material basis in mutations in the MEFV gene, which encodes the protein pyrin.
Identifier: DOID:2987
Synonyms: benign paroxysmal peritonitis; Familial Paroxysmal Polyserositis; FAMILIAL PERIODIC FEVER; FMF; Periodic Disease; periodic diseases
Parent terms: is a autosomal genetic disease; is a Hereditary Autoinflammatory Diseases
Child terms with annotated genes: Familial Mediterranean Fever, Autosomal Dominant (1)
Evidence codes: IAGP association of genotype and phenotype; ISO sequence orthology

Genes annotated directly (19):
- Il18 (interleukin 18): ISO PMID:16273770
- Mthfr (methylenetetrahydrofolate reductase): susceptibility, ISO PMID:28543752
- Has2 (hyaluronan synthase 2): ISO from OMIA PMID:1606750
- Il6 (interleukin 6): ISO PMID:20518740
- Il1b (interleukin 1 beta): ISO PMID:22384525
- Tlr4 (toll-like receptor 4): susceptibility, ISO PMID:19445990
- Pomc (pro-opiomelanocortin-alpha): ISO PMID:21428190
- Ace (angiotensin I converting enzyme): susceptibility, ISO PMID:24680475
- Cyp3a11 (cytochrome P450, family 3, subfamily a, polypeptide 11): sexual dimorphism, ISO PMID:23408444
- Cat (catalase): disease progression, ISO PMID:22135646
- F2 (coagulation factor II): ISO PMID:16721492
- Igf1 (insulin-like growth factor 1): disease progression, ISO PMID:21428190
- Abcb1a (ATP-binding cassette, sub-family B member 1A): susceptibility, ISO PMID:24773260 | treatment, ISO PMID:17610314
- Inf2 (inverted formin, FH2 and WH2 domain containing): ISO from ClinVar
- Nod2 (nucleotide-binding oligomerization domain containing 2): severity, ISO PMID:22244368
- Adipoq (adiponectin, C1Q and collagen domain containing): ISO PMID:20518740
- Serpine1 (serine (or cysteine) peptidase inhibitor, clade E, member 1): susceptibility, ISO PMID:22736074
- Mefv (Mediterranean fever): IAGP from MouseDO; ISO from OMIM; ISO from ClinVar PMID:10024914; 9 more
- Thbd (thrombomodulin): ISO PMID:17067436

Shown not to apply (1):
- Abcb1a : no association, ISO PMID:23408444
